Organism: Candida albicans SC5314
Source: Candida Genome Database phenotype annotations

Genes whose perturbation gives this phenotype (5):
- CSE4 (centromeric DNA-binding histone H3-like protein): repressible, heterozygous diploid, classical genetics, arrested cells at G2/M stage with either short or medium-long spindles PMID:21571923
- TUB1 (alpha-tubulin): repressible, heterozygous diploid, competitive growth, cells display a large-budded terminal phenotype PMID:17604452
- MTW1 (MIND complex subunit): repressible, heterozygous diploid, classical genetics, repressing conditions PMID:21276093
- DAD2 (Dad2p): reduction of function, heterozygous diploid, classical genetics, more severe defect at 18 deg C than at 30 deg C PMID:37793775
- GLC7 (type 1 serine/threonine-protein phosphatase catalytic subunit): repressible, heterozygous diploid, classical genetics, repressing conditions, on media containing methionine and cy PMID:22542681

Phenotype: cell cycle progression through the G2/M phase transition: arrested
Progression of cells from G2 phase to M phase of the mitotic cell cycle.
